# combined oxidative phosphorylation deficiency 2

Organism: Homo sapiens
Source: Rat Genome Database disease ontology annotations
Evidence codes: EXP inferred from experiment; IAGP association of genotype and phenotype

A combined oxidative phosphorylation deficiency that has material basis in homozygous or compound heterozygous mutation in the MRPS16 gene on chromosome 10q22.2.

Genes annotated directly (1):
- MRPS16 (mitochondrial ribosomal protein S16): EXP from CTD; IAGP from OMIM

Identifier: DOID:0111483
Synonyms: agenesis of corpus callosum with dysmorphism and fatal lactic acidosis; COMBINED OXIDATIVE PHOSPHORYLATION DEFECT TYPE 2; COXPD2; MRPS16-RELATED CONDITION
Parent terms: is a autosomal recessive disease; is a combined oxidative phosphorylation deficiency; is a lactic acidosis; is a Agenesis of Corpus Callosum; is a Craniofacial Abnormalities
